PD193747
Homo sapiens, Probes & Drugs

Targets (5):
- PRE2: inhibitor; covalent
- PSMB10 (proteasome 20S subunit beta 10): cellular pActivity 5.36
- PSMB2 (proteasome 20S subunit beta 2): cellular pActivity 6.78
- PSMB7 (proteasome 20S subunit beta 7): inhibitor; covalent
- PUP1: inhibitor; covalent
